Transcription factor: ZNF41 (zinc finger protein 41)
Species: Homo sapiens
Database: ChEA3 tissue library, ovary
Content: genes co-expressed with the factor in samples of this tissue

Co-expressed genes (300):
RBM22P13, RPL17P17, UGT1A12P, G6PC2, TNPO1P1, RNF150, CTA-246H3.8, RP11-618N24.1, ZNF596, FYTTD1P1, PRR18, RPL32P35, ZNF81, ARL6IP1P2, CFL1P5, TAAR3P, RP11-680L20.1, HLFP1, ERICH5, MAPK6P2, RP11-38O14.5, SIGLEC30P, RP11-618I10.4, RP11-790I12.6, USP17L10,
AC019178.2, MRPL57P8, OR2T11, IFIT6P, FRG2LP, GRHL3, RP11-571M6.15, RP11-697H10.1, AC013429.5, AC016582.2, AC009967.3, IL3, GCSAML, PHB1P2, SMYD1, SAR1AP1, SETP6, RP11-545G3.2, MTND5P2, TUBB8P6, FGGY, FCN3, RP11-151H2.3, BIVM-ERCC5, SUPT7L,
MYL6BP1, RP11-460N20.7, RP11-472I20.6, RP11-476C8.2, FAM227B, SLC35A2, METTL15P1, UBE4A, RP11-35N6.6, COX20, RPL7P35, CCND2P1, ACOD1, FAM90A11, MTND4P16, RP11-429A20.2, AC004953.1, HMGN1P14, ADAM3A, RP11-404G16.2, ZNF182, CIROZ, CTC-359D24.3, MAPK6P4, CTD-2104P17.1,
AGGF1P1, PLA2G4B, PHB1P7, AC018463.4, GJB7, ST13P2, LRRFIP1P1, RP11-126O22.6, FAM20A, CPHL1P, UBXN8, UBA1, AC005477.1, APOC4, UBE2D3P1, VPS26B, RP11-126O22.8, TPM4, RP11-10A2.1, CKMT2, RP11-126O22.7, AKAP7, CECR2, EIF5AP4, ATE1OSP,
KRT18P15, FLJ42102, ARAF, THEM4, CH17-53B9.2, TEX29, SLC41A2, RP11-488C13.1, ZNF583, RP11-346C16.1, PHACTR2P1, GPR52, NFX1, RP11-126O22.2, TMOD1, U47924.6, RP11-325E5.4, KRT18P9, GPR37, BOLL, NHP2P1, GLT1D1, SKP1P1, HLA-DRB7, CTD-2623N2.3,
C1GALT1, SLC17A2, NEK2P4, AIFM1, ABCG5, SCML1, MRTFB, JADE3, PKD1L2, FOXI2, MTFR2, AC073551.1, MT1B, CYP7A1, TPT1P5, CTD-2138O14.1, RPS4XP8, RP1-164F3.8, SCGB2B2, TBC1D13, GSC, SIRT1, DDI2, FTOP1, LAG3,
EPHX2, CDC42BPA, SAA4, CAPN3, CRIP3, CLVS1, ENOSF1, SLC31A1, DMGDH, KLHL7, DCAF8L1, NCOA2, ZXDB, AMDHD1, TAB2, RP11-308D16.2, ILDR2, USP31, RP11-114M5.1, FAM135A, NCAPGP1, C3orf22, CMTR1, MTATP8P1, GTF2I,
CSRNP3, NAT2, NKAPL, TUBE1, DIPK2B, GLULP3, NAT8, TYRO3P, RPL5P5, RP11-126O22.11, EHBP1, PRPF18, AGXT2, NEUROD6, SPIN3, EHHADH, AC018892.3, FAM174B, IVL, NR3C2, AC069282.6, ZBTB26, RP11-345P4.6, OR6J1, RP5-1000K24.2,
CDK16, UROC1, PA2G4P1, REST, DNAAF4, RASA4DP, HIP1, LRRC63, RPSAP21, RP11-423H2.1, VPS11, GOLGA6L5P, STAT4, RP11-320L11.2, SP1, SLC35B4, RP11-1221G12.2, CNN2P1, FETUB, ZNF552, SLCO1B7, PLD5, SLC30A10, DLL4, MAGED1,
AKAP1, RP11-324H7.1, LRRC46, WNT2, CTD-2165H16.3, RP11-315D16.2, LONP2, GOLGA5, OR6E1P, ENOX1, ZNF33A, OR3A1, AC062016.3, ITIH2, ZNF510, PALMD, YWHAQP5, GRAMD4P8, PFKFB1, USP38, ANKRD7, NEIL1, AGTR1, PNPLA8, WNK3,
AC009237.2, QTRT2, CEP19, BOLA2P2, CIPC, IQGAP1, TBCK, RP11-810P12.1, ZMYM4, TMEM220, DRD1, FKBP1AP2, IGKV2-29, VEZF1P1, MARK2, PHF8, TMEM140, FBP1, RP11-72M10.4, RP11-532F6.2, ZNF608, CYP4F12, RPL17P11, RP4-789D17.4, CDO1,
PRDM6, ADNP, ZFAT, MTND4P20, GOLIM4, EIF4G3, TXNDC15, TRGC1, RPTN, STMND1, SEPSECS, KRAS, GATM, FBXO11, TRAM1, GADD45G, TUBG2, KRT18P36, ZNF460, SLC35D4, SMARCA5, RPL18P10, XXBAC-BPG116M5.17, UBE2H, ABCG8
